# RAMOSETRON HYDROCHLORIDE

Organism: Homo sapiens
Source: Probes & Drugs

Targets (5):
- HTR3A (5-hydroxytryptamine receptor 3A): biochemical pActivity 10.15
- HTR3B (5-hydroxytryptamine receptor 3B): biochemical pActivity 10.15
- HTR3C (5-hydroxytryptamine receptor 3C): biochemical pActivity 10.15
- HTR3D (5-hydroxytryptamine receptor 3D): biochemical pActivity 10.15
- HTR3E (5-hydroxytryptamine receptor 3E): biochemical pActivity 10.15
